Organism: Homo sapiens
Source: Comparative Toxicogenomics Database

Marker or mechanism genes (6):
- LEPR (leptin receptor): PMID 29988851
- HLA-B (major histocompatibility complex, class I, B): PMID 3084782
- LY6: PMID 8305641
- FAS (Fas cell surface death receptor): PMID 26590112
- ALB (albumin): PMID 161594, 16326737, 2945356, 3656695, 4065304
- CCR5 (C-C motif chemokine receptor 5): PMID 26055553

Therapeutic target genes (4):
- LGALS3 (galectin 3): PMID 11044214
- LGALS9 (galectin 9): PMID 11044214
- LGALS1 (galectin 1): PMID 11044214
- PLAU (plasminogen activator, urokinase): PMID 12671112

Disease: Nephritis
Identifier: MESH:D009393
